# mesomere 2 (preisthmus or caudal midbrain)

Organism: Mus musculus
Source: Enrichr library Allen Brain Atlas
Set type: genes expressed above or below the brain average in a brain structure
Resource: http://www.brain-map.org/

Up-regulated or higher (301):
Adam30 Anxa2 Exd1 ZNF627 C3ar1 Mpl Klhl1 Rnase10 Gpr65 Kitl Tmem129 Nek2 Trim7 Ptger2 Peds1 Gstcd Mapkapk3 C10ORF82 Nr2e3 Msc Fam169a Nr0b2 Psmb9 Mageb5 Krt39
Upk3a Nemp2 Rgs9bp Map3k15 Nup42 Nmrk2 Kremen2 Timp4 Tmem154 Abhd15 Nid1 Atpsckmt Serpinh1 Ephb1 Catsperb Tph2 Slc17a8 Rhoh Pdilt Asgr2 ZNF226 Krt16 Ap1s2 Myl2 Arsi
Hepacam Mad2l1 Hk3 Paqr6 Gldn Hspb3 Lhx1 Pramel13 Spic En1 Apoc4 Casp9 Sycp1 Nphs1 Pcca Ca9 Lrrc43 1700024G13Rik Zic3 Kctd19 Cbfb Mad2l1bp Wnt5b Btnl9 Ak7
Il1rl1 Col4a6 Slc6a3 Scgb3a2 Cd83 Tll1 Isl2 Rnase12 Klf11 C12ORF56 Shbg TAS2R4 Atp8b3 KIAA1751 Drc11 Ccl28 Sema3f CSHL1 Or4b1 Zfp182 Parp10 Mmp27 C16ORF93 Sema7a Heatr5a
Bnc2 Gpr183 Pcdhac1 Rbm39 Txndc8 Awat2 Slc10a4 Ddc Zfp473 Col1a1 Csf2ra Nrl Ckmt2 Rfesd Pf4 Stk17b Cxcl2 Smpdl3b Gxylt1 Ankrd44 S100a13 Tacr3 Ttc21a Fcgrt Plcxd3
Mfng Pnma3 Rnase11 Lrrc61 Clu Apoh Cnot6 Upp1 Clcnkb Ednra Icmt Cad Slc6a4 Pcsk6 Slc47a1 Klhdc7a Il2ra Ttn Nxt2 Rpe65 Slc6a20b Gucy2c Ube2l6 Pou4f3 C11ORF94
Fam3b Nt5c2 HIST2H2BF Ttll10 Lypd6b Ttc16 Lix1 Cxcr5 Gata4 Cubn Trpv6 Slc37a2 Fam120c Npff Ccl1 Mmp20 Bmp2 Ppil4 Cecr2 Catsperg2 Mboat1 Slc16a3 Sh3bp2 Cfap184 Stk24
Or13d1 Ltbp3 Crybb2 Dhx35 Pfkfb1 Usp18 Nek3 Pdcl2 Ahnak Foxd1 Prkag3 Fam184a Pax5 Ube2e1 Efcab9 Csrp3 Cetn1 Mos Ifna4 C16ORF70 Pla2g4f Gng13 Pign Angpt4 Itih2
Cbln3 C2ORF54 Sun3 Mill2 Gch1 Slc6a12 L3mbtl4 Bfsp1 Dtl Nup35 Lgsn Wrn Med1 Acsbg1 Ccdc17 Pigl Otud6a CHST6 Arhgap5 Cd93 Wbp2nl Adgrg6 Invs Magee2 Myo1f
Nid2 Npm3 Slc16a9 C1ORF185 PCDHGB3 Ibsp C2ORF40 Irx4 Or8i2 Zfp711 Golt1a Stk33 C19ORF38 Mmp10 Th Or51d1 Plxdc1 Cldn7 Slc38a11 Chrna1 Mgp Tcf7l2 Ripor3 Plch1 Amn
Rras Grap Il24 Ptprm C19ORF40 Clpb Crygd Slc25a43 Cyb5r2 Vamp5 Hjurp Adam20 Lmln Shroom4 Vsig10l Zdhhc12 Foxa1 Slain2 Lrrc36 Zfp14 Ninl Commd1 Itpr3 Haus6 Gpc5
C12ORF29 Mrc2 Taar9 Ly6g6d Mmp21 Cfi Tmem212 Washc4 Aldh1a1 Gpr141 Nbr1 Cfh Cip2a Fam151b Ugt2a2 Chrnb3 Ccdc51 Gpr15 Ebf3 Spint1 Ntn1 Slc18a2 Pfn4 Slc26a11 Rtkn2
Shd

Down-regulated or lower (300):
Lmo7 Evc Ilkap Gabrg3 Nol3 Mageb1 Krt20 Tipin Ipo13 Eps8l1 Armc10 Slc25a14 Gmeb1 Azin1 Zc3h6 Rgs4 C8ORF46 Mgat4a Pard3 Hsd17b10 Cmpk1 Gimap8 Myadm Rnf167 Rtl3
Mcrs1 Rfc1 Pcgf6 Dyrk1b Zfand3 Mab21l2 Hrh2 Nt5c L3mbtl3 Ift27 Pglyrp3 Zfp637 ZNF292 Fance Rpl18a Nras Nucb2 Ncoa2 Trim11 Ift57 Prkch Noc2l Sec16a Ccr6 Mier2
Fam53a Fgf8 Rin2 Grhl1 Terf1 Rap2b Cnot6l Mxd3 Nin Scn11a Ezh1 Sec24c Ppfia2 Uggt2 Nr2f1 Ybx1 Otulinl Rock2 Hrh3 Derl2 Abhd2 Rfc3 Slc68a1 Npy2r Matn2
Cnot1 Acsl4 Dhx40 ZNF383 Ip6k2 Elovl7 Derl3 Eefsec Sec24d C14ORF180 Neurl4 Hdac9 Nab2 Hic1 Adamts18 Nadk Ythdc1 Galnt7 Osgin1 Iqce Csnk2a1 Hrh1 Esyt2 Htr2a Dusp6
Il6ra Rbfox1 Arl4a Gtf2a1 Ly6g6c Cdc73 Tspan33 Pip5k1b Akap13 Ctnna2 Usp16 Homer2 Mfrp Tssk4 Tmem247 Col6a6 C3ORF38 C19ORF67 Coq8b Cyp1a1 Rab22a Avp Plxna2 Sltm Larp1
Pak2 Myh4 Chrm4 Klk7 Bcl7c Dnajc17 C1ORF35 Srsf11 Maco1 Fis1 Psmd8 ZNF565 Dnaja4 MZT2A Mnx1 Prr14 C17ORF70 Parp14 Scap Csrnp2 Cyb561d1 Prkca Tsen34 Tbck Fkbp5
Rem2 Hoxb3 Ttl Ppp2ca Ubxn6 Tlx2 Gpr61 Mcm4 Slit3 Surf4 Acap2 C9ORF131 Zbed3 Sytl5 Noazfp Crh Lancl2 Stk10 Phf21b C19ORF43 Evi2b Ca12 Mthfr Polr3h Cwc22
Eif2s1 Ptdss2 Cdk19 Kcnmb4 Prdm10 Tll2 Ppp1r2 Klhl15 Hnmt Acap3 Inhba Cyria Fbxo42 Synpo Gba2 Strc Ormdl3 Atf6 Jpt2 Fhad1 Pcdha7 Hao2 Nmt2 Uhrf2 Rtn4rl1
Angel2 Thrb Hand1 Poc1a G2e3 Ptpn3 Son Ccdc86 Nuf2 Ambra1 Fras1 Sertad2 Paics Ssh2 Lgals12 Tpm3 Yap1 Sdk2 C19ORF57 Arhgap25 Hip1 Sec63 Cdk5 Prkcg Shmt1
Socs6 Aqp2 Taf12 Alkbh8 Xirp2 Zfp148 OR1S1 Dcdc2a Pkn2 Plscr4 Pik3r1 Fancg Mrgprx3-ps Nuak1 Abhd12b Numbl Hivep3 Tmem9b Ctnnd1 Cnot8 Dzip1l Obscn Arf6 Ppm1m Gtf3c5
Kdm6a Hars2 Bag4 Nt5dc2 Hey1 Bsx Cacnb1 Fgd2 Arl15 Arid5a Tomm6 Tssk3 Rnf121 Cyp24a1 Mrps23 Fjx1 Slc35b3 Fbxl6 Crim1 Itpa C9ORF85 Med10 Otol1 Eif2ak1 Pan3
Mms19 Camk1g Bcl2l2 ISY1-RAB43 Tiam1 Fyb2 Thap2 Spata24 Med12 Dnttip2 Actn4 Brd3 Tmem237 Ndst1 Map3k11 Xrn1 Hes1 Sgip1 Plbd1 Hbp1 Pyroxd2 Arpc5 Tusc2 Sult1c2 Cxcr1
